Organism: Homo sapiens
Source: ChEA3 tissue library, lymphatic
Content: genes co-expressed with the factor in samples of this tissue

Co-expressed genes (300):
ZNF793, RSBN1L, ZNF713, ZNF439, BCL11A, TRIM72, SHISA9, SLC35E3, MPV17L, ZNF136, CCDC30, ZNF283, ZNF226, ZNF791, CTD-2245F17.3, GABPB2, ZNF225, FAABTP, POU2F1, ZNF431, MAPKAPK5, TLR7, RSKR, BCAS4, HERC4,
KRABD5, TUT4, ZNF382, TMEM154, METTL2B, ZNF253, ZSCAN29, ZNF554, TRMT10B, HNRNPA1P54, CARF, ZNF397, ATP2B1, KPNA5, SAG, ZNF844, ZNF26, ZNF766, ZNF621, MARCHF1, CDK13, FAM221A, ZNF321P, ACBD7, SLC60A2,
ARL17B, TCEANC2, LYRM7, MED28, ZNF493, GPALPP1, C15orf40, ITSN2, PWWP2A, ZNF814, NRDE2, ZNF570, ZNF587, GMEB1, CNTRL, ORC4, FRRS1L, TAS2R4, ZC3H8, PCDHA4, NOL9, METTL21A, NANOG, ZNF585B, ZBTB8B,
BOD1L1, C12orf76, ZNF556, ZNF675, WNT2B, ZNF780B, TSPAN10, STK17A, DDX50P1, RSF1, P2RX5-TAX1BP3, MRPL42, ZNF506, RUNDC1, STRBP, ARID1B, CD180, UPF2, GUSBP3, ZNF273, ETFBKMT, TREML2, RIC3, ZNF850, GDPGP1,
PEX26, CYP20A1, RNFT2, TNRC6B, SPINK9, TRIM38, ZNF546, HYPK, ZFP30, HLA-DQA1, TLR6, ZNF549, RP11-307A17.2, ZNF559, ZNF665, CEP295, CCDC122, KCNK12, GTF2IRD2, SMG1, AGO3, C2CD3, ZNF708, ANKHD1, ZFP82,
TPH1, ZNF426, SH2D3A, BANK1, NRIP2, ZNF268, HELB, MARF1, MIPOL1, BRWD3, RBM26, RHD, TMEM212, PGM5P2, SCAF11, USP34, RP11-12J10.3, ZNF737, N4BP2L2, HVCN1, RP3-340H11.2, DENND5B, DCAF13P2, ESCO1, RP11-810D13.1,
LRTOMT, TNRC6A, IKZF3, ATRX, TAF8, ENSAP1, UBXN7, METTL8, DISP2, BCL2, ZFP42, SNX22, ZNF587P1, RP11-2I17.1, POLR2J3, RAD51D, LRCH3, PPIAL4G, ZBTB25, RP11-542E6.3, ZNF567, PCDHGA8, ZNF470, ARID4B, AIM2,
TCTN1, COX19, ZRSR2P1, BLOC1S6, XXBAC-BCX105G6.12, PCDHGA6, TBC1D8B, ZNF396, SLC16A7, ITPR1, MPHOSPH8, MPLKIP, NEDD4, QRSL1, KCNH8, NOS1, CICP27, ZNF440, VPS13C, ELMOD3, CRX, ZNF836, PCF11, POU5F1B, RP11-153I24.5,
SPDYA, ZBTB8A, RP11-503N18.5, TRMT9B, EXOSC6, ZNF714, CTC-281F24.3, MAP3K2, WDR17, COA1, GPATCH1, ZBTB37, NIN, ANKRD44, VPS26AP1, FAM227A, FSIP2, RAD51B, PFN1P2, TRPM7, FCHSD2, CFAP97D1, BSND, CHD2, PNISR,
RPL32P1, ZNF264, STX7, SON, ZNF347, HMGB1P21, HERC2P8, ATM, ZNF101, MORC4, TLE3, TMEM45A, PGBD4, PPM1K, MEF2C, TTC14, PCDHGA5, PDCD7, HLA-V, TERB1, ZNF141, RP11-346I3.2, SFT2D2, GPATCH11, CTB-133G6.1,
HTN1, NKAP, LPAR5, ZNF610, L2HGDH, SCIMP, HERC2P5, RP11-1070B7.3, PARP15, ZNF660, ZNF594, MS4A1, DEPDC5, UBR5, CNNM2, PRKCB, ZNF329, CHD7, RPAP2, ZBTB20, FTO, GOSR1, RILPL2, CYSLTR1, TTC19,
MGAT4C, KCNK6, ARHGAP24, ZC3H11D, FBXW7, ZNF527, MYCBPAP, KDM5A, CMB9-22P13.1, NEMF, CA14, PPP5D1P, RP11-74M13.4, TSLIG1, AC010287.1, ING1, OR13I1P, FAM133B, STAG3L2, CYB5R4, AC008850.3, RP11-270M14.1, OR1X1P, SYCP3, ATP9B

Transcription factor: ZFP14 (ZFP14 zinc finger protein)
